GO term: TRAMP complex
Species: Saccharomyces cerevisiae S288C
Database: Gene Ontology annotations
Description: A multiprotein complex having distributive polyadenylation activity of a variety of RNA substrates including hypomodified and incorrectly folded tRNAs, pre-snRNAs, pre-snoRNAs, incorrectly spliced or processed pre-mRNAs, cryptic unstable transcripts (CUTs), pre-rRNAs and rRNA fragments released as part of rRNA processing. In S. cerevisiae, the complex consists of either Pap2 (also known as Trf4) or Trf5, Air1 or Air2, and Mtr4, and is involved in RNA 3'-end processing and in RNA surveillance and quality control.
Identifier: GO:0031499
Parent terms: is a nuclear protein-containing complex
Aspect: cellular component
Evidence codes: IBA biological aspect of ancestor; IDA direct assay; IEA electronic annotation; IPI physical interaction

Genes annotated directly (6):
- PAP2 (non-canonical poly(A) polymerase PAP2): part of, IDA PMID:15828860; IPI PMID:15828860; IDA PMID:15935758; IDA PMID:15935759; 2 more
- HUL4 (putative E3 ubiquitin-protein ligase HUL4): part of, IDA PMID:15828860; IPI PMID:15828860
- TRF5 (non-canonical poly(A) polymerase TRF5): part of, IDA PMID:16374505; IPI PMID:16374505; IBA; IEA
- AIR1 (TRAMP complex RNA-binding subunit): part of, IDA PMID:15828860; IPI PMID:15828860; IDA PMID:15935759; IPI PMID:16374505; 1 more
- AIR2 (TRAMP complex RNA-binding subunit): part of, IDA PMID:15828860; IDA PMID:15935758; IDA PMID:15935759; IBA
- MTR4 (ATP-dependent RNA helicase MTR4): part of, IDA PMID:15828860; IPI PMID:15828860; IDA PMID:15935758; IDA PMID:15935759; 4 more
